Organism: Homo sapiens
Source: miEAA, NPInter mature

microRNAs (76):
- hsa-miR-661
- hsa-miR-525-3p
- hsa-miR-526b-3p
- hsa-miR-641
- hsa-miR-1301-3p
- hsa-miR-105-3p
- hsa-miR-519a-3p
- hsa-miR-135a-5p
- hsa-miR-512-3p
- hsa-miR-218-1-3p
- hsa-miR-448
- hsa-miR-301a-3p
- hsa-miR-520c-3p
- hsa-miR-15b-3p
- hsa-miR-520h
- hsa-miR-4295
- hsa-miR-30c-1-3p
- hsa-miR-1197
- hsa-miR-4264
- hsa-miR-3146
- hsa-miR-130b-3p
- hsa-miR-519d-3p
- hsa-miR-3153
- hsa-miR-1207-3p
- hsa-miR-492
- hsa-miR-302c-3p
- hsa-miR-548t-5p
- hsa-miR-130a-3p
- hsa-miR-153-3p
- hsa-miR-610
- hsa-miR-122-3p
- hsa-miR-520e-3p
- hsa-miR-519c-3p
- hsa-miR-520b-3p
- hsa-miR-20a-3p
- hsa-miR-106b-3p
- hsa-miR-302d-3p
- hsa-miR-3119
- hsa-miR-519b-3p
- hsa-miR-454-3p
- hsa-miR-142-3p
- hsa-miR-203a-3p
- hsa-miR-1252-5p
- hsa-miR-302b-3p
- hsa-miR-520a-3p
- hsa-miR-517b-3p
- hsa-miR-520d-3p
- hsa-miR-381-3p
- hsa-miR-23b-3p
- hsa-miR-494-3p
- hsa-miR-298
- hsa-miR-30c-2-3p
- hsa-miR-520g-3p
- hsa-miR-4289
- hsa-miR-4324
- hsa-miR-485-3p
- hsa-miR-4307
- hsa-miR-596
- hsa-miR-300
- hsa-miR-1914-3p
- hsa-miR-135b-3p
- hsa-miR-372-3p
- hsa-miR-20b-3p
- hsa-miR-4277
- hsa-miR-17-3p
- hsa-miR-548u
- hsa-miR-301b-3p
- hsa-miR-302e
- hsa-miR-93-3p
- hsa-miR-3176
- hsa-miR-376c-3p
- hsa-miR-106a-3p
- hsa-miR-302a-3p
- hsa-miR-373-3p
- hsa-miR-2861
- hsa-miR-1915-3p

microRNA set: ZNFX1
